mRNA destabilization
Mus musculus, Gene Ontology annotations

Any process that decreases the stability of an mRNA molecule, making it more vulnerable to degradative processes. Messenger RNA is the intermediate molecule between DNA and protein. It includes UTR and coding sequences. It does not contain introns.

Identifier: GO:0061157
Parent terms: is a negative regulation of gene expression; is a regulation of mRNA stability; is a RNA destabilization; is a positive regulation of mRNA catabolic process
Child terms with annotated genes: nuclear-transcribed mRNA catabolic process, deadenylation-dependent decay (35); miRNA-mediated gene silencing by mRNA destabilization (12); 3'-UTR-mediated mRNA destabilization (22); polyadenylation-dependent mRNA catabolic process (1); siRNA-mediated gene silencing by mRNA destabilization (1); piRNA-mediated gene silencing by mRNA destabilization (5); transposable element silencing by mRNA destabilization (5); polyuridylation-dependent mRNA catabolic process (5)
Aspect: biological process
Evidence codes: IBA biological aspect of ancestor; IDA direct assay; IEA electronic annotation; IGI genetic interaction; IMP mutant phenotype; ISO sequence orthology; ISS sequence or structural similarity; NAS non-traceable author statement

Genes annotated directly (23):
- Alkbh5 (alkB homolog 5, RNA demethylase): involved in, IMP PMID:36859428; IBA; IEA; ISO
- Celf1 (CUGBP, Elav-like family member 1): involved in, ISO
- CK137956 (cDNA sequence CK137956): acts upstream of or within, IMP PMID:37069605
- Cnot6l (CCR4-NOT transcription complex, subunit 6-like): acts upstream of or within, IMP PMID:17452450
- Elavl1 (ELAV like RNA binding protein 1): involved in, ISO; IEA
- Fxr2 (FMR1 autosomal homolog 2): involved in, IMP PMID:21658585
- Gigyf2 (GRB10 interacting GYF protein 2): involved in, IEA; ISO
- Mettl14 (methyltransferase 14, N6-adenosine-methyltransferase subunit): involved in, IMP PMID:24394384; IMP PMID:28965759
- Mettl16 (methyltransferase 16, N6-methyladenosine): involved in, IDA PMID:29262316
- Mettl3 (methyltransferase 3, N6-adenosine-methyltransferase complex catalytic subunit): involved in, IMP PMID:24394384; IMP PMID:25456834; IMP PMID:25569111; IMP PMID:28637692; 2 more
- Mex3d (mex3 RNA binding family member D): involved in, NAS PMID:14769789
- Mir144 (microRNA 144): involved in, IGI with Mir451a PMID:30971389; IGI with Mir451b PMID:30971389
- Mir451a (microRNA 451a): involved in, IGI with Mir144 PMID:30971389; IGI with Mir451b PMID:30971389
- Mir451b (microRNA 451b): involved in, IGI with Mir144 PMID:30971389; IGI with Mir451a PMID:30971389
- Nanos1 (nanos C2HC-type zinc finger 1): involved in, IEA; ISO
- Nanos2 (nanos C2HC-type zinc finger 2): involved in, IEA; ISO
- Nanos3 (nanos C2HC-type zinc finger 3): involved in, ISO
- Pum1 (pumilio RNA-binding family member 1): involved in, IDA PMID:25768905
- Rock1 (Rho-associated coiled-coil containing protein kinase 1): involved in, IMP (regulates gene expression; has input Nos3; occurs in cardiac endothelial cell) PMID:29353861
- Rock2 (Rho-associated coiled-coil containing protein kinase 2): involved in, IMP (regulates gene expression; has input Nos3; occurs in cardiac endothelial cell) PMID:29353861
- Ythdf1 (YTH N6-methyladenosine RNA binding protein 1): involved in, IMP PMID:32943573; IBA; IEA; ISO
- Ythdf2 (YTH N6-methyladenosine RNA binding protein 2): involved in, IMP PMID:29855337; IMP PMID:30065315; IMP PMID:30150673; IMP PMID:31959747; 4 more
- Ythdf3 (YTH N6-methyladenosine RNA binding protein 3): involved in, IMP PMID:32943573; ISS; IBA; IEA; 1 more

Genes annotated directly: involved in, ISS; IEA; ISO (4):
Fto, Rbm24, Fxr1, Rida

Genes annotated directly: acts upstream of or within, ISO (5):
Pias4 Rbm33 Senp1 Mapk9 Mapk8

Further genes annotated to more specific terms (69):
Cnot7, Dis3l2, Dhx36, Cnot2, Tut4, Pan3, Qki, Khnyn, Zfp36l1, Cnot3, Zfp36l2, Pan2, Zc3h12b, Zc3h12a, Tut1, Cnot9, Patl2, Epha4, Dcp2, Cnot8, Mir196a-1, Fmr1, Rbx1, Trim71, Tut7,
Mlh1, Dcaf12, Dcps, Pnpt1, Dcp1a, Samd4b, Piwil2, Nynrin, Piwil1, Hnrnpd, Plekhn1, Zfp36l3, Cnot4, Pnldc1, Zc3h12d, Zfp36, Gtsf1, Cul4a, Tardbp, Pde12, Cnot1, Zc3h12c, Dcp1b, Samd4, Caprin1,
Ago2, Rc3h2, Pabpn1, Cnot6, Cpeb3, Piwil4, Noct, Dnd1, Patl1, Khsrp, Upf1, Rc3h1, Mir196a-2, Mir196b, Pabpn1l, Parn, Lsm1, Mov10, Ago3
